moz
Homo sapiens, Harmonizome dataset GeneRIF Biological Term Annotations

Set type: biological term
Association: gene-biological term associations from literature-supported statements describing functions of genes
Measurement: association by literature curation

Genes (11):
H3-4 HOXA9 NCOA2 TP53 CCL3 KAT6B KMT2A CDKN1A BRD1 KAT6A SYMPK
